Organism: Homo sapiens
Source: Enrichr library Elsevier Pathway Collection
Set type: genes taking part in a curated pathway
Resource: http://www.transgene.ru/disease-pathways/

Genes (15):
ACE FFAR1 FFAR2 FFAR3 FFAR4 FOS GNA11 GNAI1 GNAQ GNAS JUN MME NTS PREP STAT3

Gene list: N-cell: Neurotensin Production
